# gga-miR-12286-5p

Organism: Gallus gallus
Source: miRDB v6.0
Method: targets predicted by MirTarget, scored from 50 to 100; a score above 80 is most likely real

Predicted targets, score 80 to 90 (98):
FAM78A, SMAD9, MAD1L1, MAP4, INPP4B, TNFAIP2, CACNA1E, NAF1, TTC7A, VWC2L, GLRA4, TMEM132E, ST6GALNAC6, KIF18B, URM1, RNF103, FXYD6, AP2B1, VIT, SUPT3H, PIGM, BST1, SOUL, RORBL, SULT4A1,
SLC45A4, TMCC2, BAIAP2, PNOC, ZNF385C, LUZP1, NGEF, CHST10, DAGLA, PCDH10, SLC45A3, JAKMIP2, OSBP2, NAT8L, CDR2, CACNA1C, ACAP3, CACNA1B, BCL11A, RIMS4, CCDC69, SNX12, LVRN, RFLNA, USP2,
CEP170B, MAP3K14, RETSAT, SNCB, TNFRSF13B, LOC419250, GRM2, RXRA, LOXL3, MYO10L, KIAA1958, RER1, RBM14, GALNT6, ANGPT4, XKR5, SMG5, SLC7A5, YOD1, BSDC1, RADIL, LOC772096, ARHGAP1, MFGE8, CLIC2,
NFASC, TP53INP2, PRKCA, MLEC, DRD3, AIF1L, ARMH4, SEMA6B, SLC47A1, KLHL30, APH1A, SLC5A11, HOXB9, C1QTNF1, C2H9ORF30, PARM1, LPO, GNG7, PATL1, CDCA2, IGDCC3, NR2F6, NPY6R

Predicted targets, score 90 to 100 (27):
- AGAP1 (ArfGAP with GTPase domain, ankyrin repeat and PH domain 1)
- AGAP3 (ArfGAP with GTPase domain, ankyrin repeat and PH domain 3)
- AGPAT1 (1-acylglycerol-3-phosphate O-acyltransferase 1)
- ASIC4 (acid sensing ion channel subunit family member 4)
- C2CD2L (C2CD2 like)
- C3orf18 (C3orf18 homolog)
- CD79B (CD79b molecule)
- DAB2IP (DAB2 interacting protein)
- DESI2 (desumoylating isopeptidase 2)
- GATSL2 (GATS protein like 2)
- GRIN1 (glutamate ionotropic receptor NMDA type subunit 1)
- HRH2 (histamine receptor H2)
- IKBKE (inhibitor of nuclear factor kappa B kinase subunit epsilon)
- JADE2 (jade family PHD finger 2)
- KCNAB2 (potassium voltage-gated channel subfamily A regulatory beta subunit 2)
- KIAA0513 (KIAA0513)
- KRT5 (keratin 5)
- LOC419888 (bile acid receptor-like)
- MAP2K3 (mitogen-activated protein kinase kinase 3)
- MVB12B (multivesicular body subunit 12B)
- PPM1J (protein phosphatase, Mg2+/Mn2+ dependent 1J)
- RAD51B (RAD51 paralog B)
- SCAF4 (SR-related CTD associated factor 4)
- TMEM161A (transmembrane protein 161A)
- TUSC5 (tumor suppressor candidate 5)
- VDR (vitamin D (1,25- dihydroxyvitamin D3) receptor)
- XNDC1N (Xrcc1 N-terminal domain containing 1)

Transcript models since retired from RefSeq, score 80 or more (95):
XM_003642880, XM_004941591, XM_004943360, XM_004947416, XM_004947706, XM_004948611, XM_004948612, XM_015272602, XM_015272603, XM_015274588, XM_015276858, XM_015276859, XM_015276860, XM_015278325, XM_015278338, XM_015278389, XM_015279348, XM_015279349, XM_015279351, XM_015279390, XM_015279393, XM_015279703, XM_015279946, XM_015280698, XM_015281026,
XM_015281028, XM_015281030, XM_015281031, XM_015283456, XM_015283457, XM_015283727, XM_015286441, XM_015286464, XM_015286473, XM_015286485, XM_015286498, XM_015286507, XM_015286510, XM_015286598, XM_015286607, XM_015286643, XM_015286652, XM_015286810, XM_015286820, XM_015286826, XM_015287238, XM_015287240, XM_015287860, XM_015287861, XM_015287862,
XM_015287863, XM_015287865, XM_015287866, XM_015287867, XM_015287868, XM_015290476, XM_015290479, XM_015290480, XM_015291385, XM_015292778, XM_015293123, XM_015293124, XM_015293332, XM_015294047, XM_015294250, XM_015294801, XM_015294802, XM_015295777, XM_015296596, XM_015297051, XM_015297054, XM_015297325, XM_015297586, XM_015297791, XM_015298006,
XM_015298194, XM_015298200, XM_015298319, XM_015299066, XM_015299067, XM_015299072, XM_015299073, XM_015299075, XM_015299077, XM_015299078, XM_015299079, XM_015299224, XM_015299225, XM_015299226, XM_015299882, XM_015300012, XM_015300015, XM_015300016, XM_015300315, XM_015301457
